Set: Tinea Cruris
Species: Homo sapiens
Database: Harmonizome dataset DisGeNET Gene-Disease Associations
Description: A dermatophytosis that results_in fungal skin infection located_in groin, located_in perineum, or located_in perianal region, has_material_basis_in Ascomycota fungi that belong to a group called dermatophytes and has_symptom itching in groin, thigh skin folds, or anus and results_in_formation_of rash which appears as raised red plaques (platelike areas) and scaly patches with sharply defined borders that may blister and ooze. (Human Disease Ontology, DOID_11917)
Link: https://www.disgenet.org/browser/0/1/0/C1384589
Set type: disease
Association: gene-disease associations curated from genetic association studies
Measurement: genetic association by data aggregation from genome-wide association and other genetic association studies

Genes (5):
COX8A, DEFB104A, DEFB104B, DEFB4A, DEFB4B
